ZNF407 (Homo sapiens): relations recorded in curated interaction databases

ZNF407 interacts with C1QTNF9 (IntAct/BioGRID) [PMID 23414517]; CAND1 (IntAct/BioGRID) [PMID 21145461]; CUL4A (IntAct/BioGRID) [PMID 21145461]; DDA1 (BioGRID) [PMID 37689310]; FBLN5 (BioGRID) [PMID 33961781]; NOTCH2 (BioGRID) [PMID 33961781]; RNF4 (BioGRID) [PMID 29180619]; STAT6 (IntAct/BioGRID) [PMID 20211142]; VIRMA (BioGRID) [PMID 29507755]; ZBTB9 (IntAct/BioGRID) [PMID 20211142]; ZSCAN1 (IntAct/BioGRID) [PMID 20211142].